# striated muscle cell development (GO:0055002)

Organism: Drosophila melanogaster
Source: FlyEnrichr library GO Biological Process 2018
Set type: genes annotated to a Gene Ontology biological process

Genes (26):
- br (broad)
- Zasp52 (Z band alternatively spliced PDZ-motif protein 52)
- sty (sprouty)
- Rac1 (Rac1)
- zip (zipper)
- htl (heartless)
- tmod (tropomodulin)
- aop (anterior open)
- up (upheld)
- fliI (flightless I)
- if (inflated)
- Mhc (Myosin heavy chain)
- kon (kon-tiki)
- Zasp66 (Z band alternatively spliced PDZ-motif protein 66)
- Col4a1 (Collagen type IV alpha 1)
- twi (twist)
- sd (scalloped)
- tn (thin)
- wap (wings apart)
- pnt (pointed)
- Zasp67 (Z band alternatively spliced PDZ-motif protein 67)
- LanB1 (LanB1)
- Mlc2 (Myosin light chain 2)
- wupA (wings up A)
- Mef2 (Myocyte enhancer factor 2)
- Prm (Paramyosin)
